CORTICOTROPIN
Homo sapiens, Harmonizome dataset DGIdb Drug Targets 2026

Link: https://dgidb.org/results?searchType=drug&searchTerms=CORTICOTROPIN
Set type: drug
Association: protein-drug associations by data aggregation and curation
Measurement: association by data aggregation

Genes (14):
THBS2, MC2R, TPM3, NR5A1, THBS1, MC5R, LDLR, MC1R, MC3R, TGM2, NTRK2, MC4R, BDNF, CYP2D6
